T cell migration
Homo sapiens, Gene Ontology annotations

The movement of a T cell within or between different tissues and organs of the body.

Identifier: GO:0072678
Synonyms: T lymphocyte migration; T-cell migration; T-lymphocyte migration
Parent terms: is a lymphocyte migration
Child terms with annotated genes: T cell chemotaxis (15); thymocyte migration (2); T cell extravasation (5)
Aspect: biological process
Evidence codes: IDA direct assay; IEA electronic annotation; ISS sequence or structural similarity; TAS traceable author statement

Genes annotated directly (9):
- CCL20 (C-C motif chemokine ligand 20): involved in, ISS; IEA
- CCR6 (C-C motif chemokine receptor 6): involved in, ISS; IEA
- GNAI1 (G protein subunit alpha i1): involved in, IDA PMID:20829352
- GPR15 (G protein-coupled receptor 15): involved in, IDA PMID:38918398; IEA
- GPR15LG (G protein-coupled receptor 15 ligand): involved in, IDA PMID:38918398
- MSN (moesin): involved in, IDA PMID:27405666
- MYO1G (myosin IG): involved in, ISS
- S1PR1 (sphingosine-1-phosphate receptor 1): involved in, IDA PMID:37039481; ISS; IEA
- ZAP70 (zeta chain of T cell receptor associated protein kinase 70): involved in, TAS PMID:20135127

Further genes annotated to more specific terms (20):
- CCL2 (C-C motif chemokine ligand 2)
- CCL26 (C-C motif chemokine ligand 26)
- CCL3 (C-C motif chemokine ligand 3)
- CCR2 (C-C motif chemokine receptor 2)
- CD99 (CD99 molecule (Xg blood group))
- CXCL10 (C-X-C motif chemokine ligand 10)
- CXCL11 (C-X-C motif chemokine ligand 11)
- CXCL12 (C-X-C motif chemokine ligand 12)
- CXCL16 (C-X-C motif chemokine ligand 16)
- CXCR3 (C-X-C motif chemokine receptor 3)
- DEFA1 (defensin alpha 1)
- DEFA4 (defensin alpha 4)
- F11R (F11 receptor)
- GPR183 (G protein-coupled receptor 183)
- ITGAL (integrin subunit alpha L)
- PIK3CD (phosphatidylinositol-4,5-bisphosphate 3-kinase catalytic subunit delta)
- PIK3CG (phosphatidylinositol-4,5-bisphosphate 3-kinase catalytic subunit gamma)
- PLEC (plectin)
- SLC12A2 (solute carrier family 12 member 2)
- XG (Xg glycoprotein (Xg blood group))
